K185
Homo sapiens, Probes & Drugs

Targets (23):
- ALDH1A1 (aldehyde dehydrogenase 1 family member A1): biochemical pActivity 4.55
- BLM (BLM RecQ like helicase): biochemical pActivity 4.65
- CHRM1 (cholinergic receptor muscarinic 1): biochemical pActivity 5.1
- CYP1A2 (cytochrome P450 family 1 subfamily A member 2): biochemical pActivity 5.6
- CYP2C19 (cytochrome P450 family 2 subfamily C member 19): biochemical pActivity 6.8
- CYP2C9 (cytochrome P450 family 2 subfamily C member 9): biochemical pActivity 5.4
- CYP2D6 (cytochrome P450 family 2 subfamily D member 6 (gene/pseudogene)): biochemical pActivity 4.4
- CYP3A4 (cytochrome P450 family 3 subfamily A member 4): biochemical pActivity 5.9
- GMNN (geminin DNA replication inhibitor): biochemical pActivity 4.8
- HPGD (15-hydroxyprostaglandin dehydrogenase): biochemical pActivity 4.5
- HSD17B10 (hydroxysteroid 17-beta dehydrogenase 10): biochemical pActivity 4.55
- KDM4E (lysine demethylase 4E): biochemical pActivity 4.55
- KMT2A (lysine methyltransferase 2A): biochemical pActivity 5.0
- LMNA (lamin A/C): biochemical pActivity 4.9
- MAPK1 (mitogen-activated protein kinase 1): biochemical pActivity 4.7
- MTNR1A (melatonin receptor 1A): antagonist; biochemical pActivity 7.2; cellular pActivity 7.18
- MTNR1B (melatonin receptor 1B): antagonist; biochemical pActivity 9.29; cellular pActivity 9.3
- NFO: biochemical pActivity 4.9
- NPSR1 (neuropeptide S receptor 1): biochemical pActivity 4.9
- PMP22 (peripheral myelin protein 22): biochemical pActivity 4.12
- THPO (thrombopoietin): biochemical pActivity 5.0
- TP53 (tumor protein p53): biochemical pActivity 4.5
- TSHR (thyroid stimulating hormone receptor): biochemical pActivity 5.1
